Relations of Homo sapiens HHIP in MSigDB transcription factor motif sets, through Pathway Commons

HHIP has its expression controlled by ATF1; ATF2; ATF3; CBFA2T2; CBFA2T3; CEBPA; CREB1; FOXD3; FOXF2; FOXO4; FOXQ1; GATA4; JUN; LHX3; MAX; MYC; MYCN; NF1; NKX2-1; PAX4; POU1F1; PTF1A; RUNX1; SOX5; TCF3.
HHIP has its expression controlled by VSX1; ZBTB14.